Relations of Homo sapiens MAP7D2 in curated interaction databases, through Pathway Commons

MAP7D2 interacts with AHCY (IntAct) [PMID 28877994]; ARHGAP18 (BioGRID) [PMID 35271311]; ARHGEF2 (BioGRID) [PMID 29089450]; BEND3 (IntAct/BioGRID) [PMID 28514442, 33961781]; BICD2 (BioGRID) [PMID 28718761]; CAMSAP2 (BioGRID) [PMID 34079125]; CDH23 (BioGRID) [PMID 33961781]; CENPF (IntAct/BioGRID) [PMID 28514442]; CEP162 (IntAct/BioGRID) [PMID 26638075]; CLINT1 (IntAct/BioGRID) [PMID 28514442, 33961781]; CLIP1 (BioGRID) [PMID 34079125]; CLTA (BioGRID) [PMID 35271311]; CTTN (IntAct) [PMID 28877994]; DCTN1 (IntAct/BioGRID) [PMID 26638075, 34079125]; DHRS2 (IntAct/BioGRID) [PMID 30021884]; ECI2 (IntAct/BioGRID) [PMID 28514442, 33961781]; EFNB1 (BioGRID) [PMID 33961781]; EFNB2 (IntAct/BioGRID) [PMID 26186194, 28514442, 33961781]; EGLN3 (IntAct/BioGRID) [PMID 26972000]; EIF2B5 (BioGRID) [PMID 33961781]; FHL3 (IntAct/BioGRID) [PMID 26186194, 28514442, 33961781]; FMR1 (IntAct) [PMID 32525608]; HERC2 (IntAct/BioGRID) [PMID 28514442, 33961781]; HSPA12B (BioGRID) [PMID 33957083]; IL17RA (IntAct/BioGRID) [PMID 28514442].
MAP7D2 interacts with INSIG2 (BioGRID) [PMID 32322062]; JUN (IntAct) [PMID 25609649]; KIAA0753 (IntAct/BioGRID) [PMID 24613305, 26638075]; KIF20A (IntAct/BioGRID) [PMID 28514442, 33961781]; KIF2A (BioGRID) [PMID 34079125]; KIF5B (IntAct/BioGRID) [PMID 28514442, 33961781]; KLHL20 (IntAct/BioGRID) [PMID 26186194, 28514442, 33961781]; LCA5 (IntAct/BioGRID) [PMID 26638075]; LONP2 (IntAct/BioGRID) [PMID 28514442, 33961781]; MAGEA3 (BioGRID) [PMID 31267705]; MAPRE1 (BioGRID) [PMID 34079125]; MAPRE3 (BioGRID) [PMID 34079125]; MAPT (IntAct) [PMID 26269332, 35063084]; NAPA (IntAct) [PMID 28877994]; NAPG (IntAct) [PMID 28877994]; NDC80 (BioGRID) [PMID 34079125]; NEURL4 (IntAct/BioGRID) [PMID 28514442, 33961781]; OLFML3 (IntAct/BioGRID) [PMID 28514442, 33961781]; P4HA2 (IntAct/BioGRID) [PMID 28514442]; PHGDH (IntAct) [PMID 28877994]; PIK3C2A (BioGRID) [PMID 33961781]; PLEKHA7 (IntAct) [PMID 28877994]; PNMA2 (BioGRID) [PMID 33961781]; PTBP3 (IntAct) [PMID 22575643]; RICTOR (BioGRID) [PMID 35973513].
MAP7D2 interacts with RPN1 (IntAct) [PMID 28877994]; RPRD1B (IntAct) [PMID 28877994]; RPSA (IntAct) [PMID 28877994]; RRBP1 (IntAct) [PMID 28877994]; RSPRY1 (IntAct) [PMID 28877994]; SAFB (IntAct) [PMID 28877994]; SDC4 (IntAct) [PMID 28877994]; SEC13 (IntAct) [PMID 28877994]; SEC23A (IntAct) [PMID 28877994]; SEC23B (IntAct) [PMID 28877994]; SEC24C (IntAct) [PMID 28877994]; SEH1L (IntAct) [PMID 28877994]; SEMA7A (IntAct) [PMID 28877994]; SEPHS1 (IntAct) [PMID 28877994]; SEPTIN2 (IntAct) [PMID 28877994]; SEPTIN7 (IntAct) [PMID 28877994]; SERPINH1 (IntAct) [PMID 28877994]; SET (IntAct) [PMID 28877994]; SETD1A (IntAct) [PMID 28877994]; SF1 (IntAct) [PMID 28877994]; SFPQ (IntAct) [PMID 28877994]; SGF29 (IntAct) [PMID 28877994]; SGTA (IntAct) [PMID 28877994]; SH3GL1 (IntAct/BioGRID) [PMID 28877994, 33961781]; SH3KBP1 (IntAct) [PMID 28877994].
MAP7D2 interacts with SHKBP1 (IntAct) [PMID 28877994]; SIPA1L3 (IntAct) [PMID 28877994]; SIRT6 (IntAct/BioGRID) [PMID 28514442]; SLBP (IntAct) [PMID 28877994]; SMC2 (IntAct/BioGRID) [PMID 30021884]; SMN1 (IntAct) [PMID 28877994]; SMN2 (IntAct) [PMID 28877994]; SMTN (IntAct) [PMID 28877994]; SNRNP70 (IntAct) [PMID 28877994]; SNW1 (IntAct) [PMID 28877994]; SNX9 (IntAct) [PMID 28877994]; SORBS1 (IntAct) [PMID 28877994]; SORBS2 (IntAct) [PMID 28877994]; SPICE1 (IntAct/BioGRID) [PMID 26638075]; SPINT1 (IntAct) [PMID 28877994]; SPTAN1 (IntAct) [PMID 28877994]; SPTBN1 (IntAct) [PMID 28877994]; SQSTM1 (IntAct) [PMID 28877994]; SRC (IntAct) [PMID 28877994]; SRRM2 (IntAct) [PMID 28877994]; SRRT (IntAct) [PMID 28877994]; SSR1 (IntAct) [PMID 28877994]; STOML2 (IntAct) [PMID 28877994]; STON2 (IntAct) [PMID 28877994]; STX8 (IntAct/BioGRID) [PMID 28514442, 33961781].
MAP7D2 interacts with TRIM27 (IntAct/BioGRID) [PMID 28514442, 33961781]; TRIM36 (BioGRID) [PMID 34079125]; TRIM52 (BioGRID) [PMID 33961781]; TUBA1A (BioGRID) [PMID 34079125]; TUBA4A (BioGRID) [PMID 34079125]; UBE3A (IntAct/BioGRID) [PMID 28514442, 33961781]; USP20 (IntAct/BioGRID) [PMID 28514442, 33961781]; ZRANB1 (BioGRID) [PMID 33853758].